# GOBP_CELLULAR_RESPONSE_TO_XENOBIOTIC_STIMULUS

Organism: Homo sapiens
Source: MSigDB 2026.2.Hs, GO biological process

cellular response to xenobiotic stimulus

Members (179):
CYP4B1, MYC, CYP2A7, CYP2C18, SULT1C3, CYP2S1, UGT1A8, BPHL, ACSM1, RBBP9, EPHX1, MIR130B, CYP2R1, SULT1A1, BCHE, GSTO2, NAT2, SULT2A1, CYP2J2, CMBL, CYP1B1, ABHD10, CYP2U1, UGT2B15, FMO5,
SLCO1A2, EFTUD2, GAS6, SLC10A1, GSTO1, UGT1A10, SMOX, ABCB11, CYP2A6, UGT1A3, ASIC2, NOS1, ALDH3A1, RORA, KCNQ1, ABCC5, SLC22A7, CYP1A1, MIR27B, SLCO1B3, GRIN1, UGT1A7, CYP3A7, UGT2A3, UGT2B10,
CYP1A2, SOX10, ACAA1, CYP2C19, NR1I2, UGT2A1, CERS1, ITGB3, ABCC3, MEF2C, AOC2, CYP2E1, ABCB1, ABCA1, UPP2, TFRC, REN, PDE4B, CYP3A5, PDE2A, CBR1, NQO1, CYP2C9, SUFU, PRKAA1,
CBR3, CES3, ALDH2, GLYAT, ABCC4, GUK1, VAV2, SLC29A3, CYP2A13, CRHBP, AADAC, CYP26B1, GSTM3, SULT1A4, SLC28A3, CYP2B6, GSTM4, TP53, UGT1A6, CYP2D6, GSTA1, CYB5B, CES2, AOX1, NAT1,
UGT2B4, FMO4, GSTA3, PPM1E, PPM1F, ABCC2, ARNT, CD69, TPMT, PRKCE, FBP1, GSTP1, VAV1, CYP46A1, SULT1B1, MIR378A, HNF4A, AS3MT, GSTM1, GSTA4, FMO2, SULT1C4, CYP26A1, RBM22, SLC22A1,
HTR1B, CAD, HEMK2, SLC28A2, SLCO2B1, UGT1A1, CYP4F12, CYP2D7, AHRR, UGT1A9, GSTA5, AHR, CYP2W1, CYP3A4, CYP2F1, SULT1A3, ADA, ACSL1, NKX3-1, PPP1R9B, UGT2B7, AIM2, VKORC1, NUDT15, SLCO1B1,
KCNH2, ADIPOQ, CYP4F2, GSTA2, ARNT2, EDN1, ACER2, UGT2A2, KCNE2, KCNC1, SULT1A2, GPLD1, UGT2B17, RORC, ABCC1, ANKRD1, CYP2C8, CRYZ, UGT2B11, IL1B, GSTM2, S100A12, WNK4, AKR1C1, PON3,
ACSM2B, UGT1A4, DPYD, SLC29A1

Exact source: GO:0071466
